Organism: Homo sapiens
Source: ChEA3 tissue library, ovary
Content: genes co-expressed with the factor in samples of this tissue

Co-expressed genes (300):
DHX38, ANAPC2, TRABD, THOP1, TEDC1, SCAMP4, ACAP3, RAB24, WASH6P, SART1, MAP2K7, TNK2, SYMPK, OGFR, TCF25, RIPOR1, RABL6, EML3, DAPK3, PDLIM7, LRWD1, SNRNP70, TRPM2, PHF1, VAC14,
PRKCSH, DNM1, STK11, DDX51, FAAP20, GNAI2, TRAPPC14, PPAN, HRAS, KRTAP23-1, CLASRP, HDAC10, RABEP2, CENPT, PUS1, ABCA7, ARHGDIA, MBD3, NPRL3, DTX2, SMTN, CACTIN, ABHD17A, CYTH1, RBM14,
EPN1, TMEM259, LMF2, RHOT2, BOP1, SIPA1, AC006011.4, DHX34, ANKRD11, REXO1, PPP1R9B, ZNF444, CDK10, SMARCB1, HSFY3P, CAMTA2, ZC3H4, CDK11B, DMPK, ATP5F1D, TRIM41, ENGASE, ARHGEF1, EHBP1L1, MAPK12,
NCLN, GRK2, GTPBP1, MTND5P34, TTLL3, DDX54, RP11-298I3.5, SGSM3, SBF1, SH3GL1, DGKZ, TAF6L, CTD-2526L21.2, NHERF2, NFKBIB, NDOR1, RP11-266I3.7, FMNL1, DOT1L, SLC26A6, GPR137, DEFA7P, CCDC124, RELT, ATAD3A,
POLRMT, TAF1C, CCDC85C, SURF6, MINK1, MAPK11, LRRC45, ABCA2, RP11-616M22.9, POLD1, IFFO1, RP11-72J9.1, RP11-564C4.4, ATXN2L, RP4-593A12.1, RARA, FZR1, KLC2, IKBKG, TLE5, RP11-435I10.6, TCIRG1, TRMU, P2RY11, ZDHHC8,
LONP1, FAM197Y4, NEURL4, NCAPH2, SPNS1, RP1-43O17.2, SRCAP, APBA3, AGPAT5P1, RP11-536P16.8, HSF4, KDM2B, WI2-2221J1.1, CSK, CORO7, IGHD2-8, RPS6KA4, HIP1R, IGHD2-2, RP11-529J17.5, BRD1, TMC5, RP11-380I20.2, MAP2K2, RP11-139F9.1,
COMMD4, IGHD2-15, FAM193B, PIDD1, AC096649.1, GOLGA6L16P, SF3A2, DOCK6, KRTAP9-11P, RP11-684B2.5, AC132479.4, RP11-31A23.1, SETD1B, IGHJ1P, XAB2, RBMY1HP, RP11-313I2.6, RP11-626K17.2, XRCC3, NBEAL2, UBALD1, CTDP1, FPGS, OFD1P5Y, SAFB,
INO80E, IGHD3-9, HCLS1, ABI3, PPP1R37, RP11-453N3.7, IGHVIII-5-1, BPY2, BPY2B, BPY2C, GS1-309P15.3, RBMY1J, MCM5, RBMY1F, AL645922.1, CR753845.1, CH17-184J24.5, NMTRS-TGA3-1, AC005042.1, AC006335.10, AC006335.6, AC006366.3, AC006445.1, AC006499.9, AC007274.2,
AC007322.1, AC007322.3, AC007322.5, AC007322.7, AC007742.3, AC007967.2, AC007967.3, AC007967.4, AC008622.1, AC008641.1, AC009491.2, AC009947.2, AC009947.5, AC010086.1, AC010086.5, AC010141.1, AC010141.4, AC010141.6, AC010141.8, AC010154.2, AC011380.1, AC012363.1, AC015818.6, AC016734.1, AC016991.1,
AC018902.1, AC022210.1, AC023274.4, AC026449.1, AC055866.1, AC063956.1, AC063956.2, AC069499.1, AC073130.2, AC091304.1, AC098784.1, AC104581.1, AC105009.1, AL049872.1, AL135842.1, AL138751.1, AL158839.1, AL162426.1, AL356135.1, AP001888.1, ARL2BPP10, BPY2DP, CASKP1, CDY1, CDY10P,
CDY11P, CDY12P, CDY13P, CDY14P, CDY15P, CDY17P, CDY18P, CDY19P, CDY1B, CDY20P, CDY22P, CDY23P, CDY2B, CDY5P, CDY6P, CDY7P, CDY8P, CDY9P, CLUHP2, CT476828.1, CT476828.10, CT476828.12, CT476828.13, CT476828.14, CT476828.15,
CT476828.16, CT476828.17, CT476828.18, CT476828.19, CT476828.2, CT476828.23, CT476828.24, CT476828.25, CT476828.3, CT476828.4, CT476828.6, CT476828.7, CT476828.8, CT476828.9, CTB-147N14.7, CTD-2031P19.4, DNAJC19P2, DUX4L1, DUX4L12, DUX4L2, DUX4L3, DBET, DUX4L5, DUX4L6, FAM197Y1P

Transcription factor: SAFB2 (scaffold attachment factor B2)
